Organism: Homo sapiens
Source: Rat Genome Database disease ontology annotations
Evidence codes: EXP inferred from experiment; IAGP association of genotype and phenotype; IDA direct assay; IEP expression pattern; IMP mutant phenotype; ISO sequence orthology

Genes annotated directly (53):
- IL1RN (interleukin 1 receptor antagonist): IDA PMID:8049450
- IL10RB (interleukin 10 receptor subunit beta): disease progression, IAGP PMID:19409109
- CCL8 (C-C motif chemokine ligand 8): ISO PMID:19571824
- IL2 (interleukin 2): IDA PMID:8704686; IMP PMID:21734238
- IL10 (interleukin 10): EXP from CTD; IAGP PMID:23645090; IDA PMID:7833486; 1 more | disease progression, IAGP PMID:19409109 | severity, IAGP PMID:9808588 | susceptibility, IAGP from OMIM | treatment, IEP PMID:25034146
- CXCR3 (C-X-C motif chemokine receptor 3): ISO PMID:19218194
- FAS (Fas cell surface death receptor): IEP PMID:9404931
- LST1 (leukocyte specific transcript 1): IAGP PMID:9808588
- CCR5 (C-C motif chemokine receptor 5): ISO PMID:19571824
- FASLG (Fas ligand): IEP PMID:9404931; ISO PMID:10452880
- HGF (hepatocyte growth factor): treatment, IDA PMID:11390418
- CTLA4 (cytotoxic T-lymphocyte associated protein 4): EXP from CTD PMID:14642129 | treatment, IDA PMID:7515723
- CCR1 (C-C motif chemokine receptor 1): severity, ISO PMID:17641205
- F3 (coagulation factor III, tissue factor): treatment, IEP PMID:20037809
- CXCL10 (C-X-C motif chemokine ligand 10): ISO PMID:19218194
- CX3CR1 (C-X3-C motif chemokine receptor 1): severity, IEP PMID:17264819
- MTHFR (methylenetetrahydrofolate reductase): EXP from CTD PMID:16518429 | treatment, IAGP PMID:19005482
- SELL (selectin L): IEP PMID:21635226
- HSPA1A (heat shock protein family A (Hsp70) member 1A): severity, ISO PMID:18580475
- CXCL9 (C-X-C motif chemokine ligand 9): ISO PMID:19218194
- NOD2 (nucleotide binding oligomerization domain containing 2): severity, IAGP PMID:15090455
- IL21R (interleukin 21 receptor): ISO PMID:21596854
- VEGFA (vascular endothelial growth factor A): IEP PMID:25759146
- NR3C1 (nuclear receptor subfamily 3 group C member 1): treatment, IAGP PMID:25843653
- ITGA2 (integrin subunit alpha 2): treatment, ISO PMID:11489992
- IFNG (interferon gamma): EXP from CTD PMID:22077062 | susceptibility, IAGP PMID:16409297; IAGP PMID:19747638
- IL17A (interleukin 17A): EXP from CTD PMID:22077062
- IL1A (interleukin 1 alpha): IAGP PMID:23645090
- TFPI (tissue factor pathway inhibitor): treatment, IEP PMID:20037809
- ICAM1 (intercellular adhesion molecule 1): ISO PMID:10051478
- CXCL11 (C-X-C motif chemokine ligand 11): ISO PMID:19218194
- TNFSF8 (TNF superfamily member 8): EXP from CTD PMID:15322151
- HLA-DPB1 (major histocompatibility complex, class II, DP beta 1): severity, IAGP PMID:12774051
- CD40 (CD40 molecule): treatment, ISO PMID:18981161
- MIR146A (microRNA 146a): ameliorates, ISO PMID:28853768
- ADIPOQ (adiponectin, C1Q and collagen domain containing): severity, IEP PMID:21258011
- MKI67 (marker of proliferation Ki-67): IDA PMID:21440078
- TP53 (tumor protein p53): IEP PMID:16393253
- FCGR3A (Fc gamma receptor IIIa): IAGP PMID:20400988
- PIK3CG (phosphatidylinositol-4,5-bisphosphate 3-kinase catalytic subunit gamma): ISO PMID:21402770
- HSPA1B (heat shock protein family A (Hsp70) member 1B): severity, ISO PMID:18580475
- SERPINE1 (serpin family E member 1): treatment, ISO PMID:26414805
- CD40LG (CD40 ligand): ISO PMID:12970789
- GSTM1 (glutathione S-transferase mu 1): susceptibility, IAGP PMID:20672371
- ABO (ABO, alpha 1-3-N-acetylgalactosaminyltransferase and alpha 1-3-galactosyltransferase): IDA PMID:3289150
- PTPN22 (protein tyrosine phosphatase non-receptor type 22): susceptibility, IAGP PMID:23025987
- UGT2B17 (UDP glucuronosyltransferase family 2 member B17): EXP from CTD PMID:19935662
- PDGFB (platelet derived growth factor subunit B): IEP PMID:21211989
- TNFRSF8 (TNF receptor superfamily member 8): EXP from CTD PMID:15322151
- JAK3 (Janus kinase 3): treatment, ISO PMID:11781254; ISO PMID:12010825
- APOA4 (apolipoprotein A4): IEP PMID:19379511
- HSPA8 (heat shock protein family A (Hsp70) member 8): ISO PMID:9557158
- FOXP3 (forkhead box P3): treatment, ISO PMID:22344929

Shown not to apply (1):
- IL10 : no association, IAGP PMID:20195716

Disease: graft-versus-host disease
An immune system disease that is characterized by recognition by mature donor T cells, that contaminate the allogeneic bone marrow, of the recipient's tissue as foreign, causing a severe inflammatory disease characterized by rashes, diarrhea, and liver disease, and that has material basis in an associated with variation in the interleukin-10 gene (IL10) on chromosome 1q32.
Identifier: DOID:0081267
Synonyms: Graft-Versus-Host Diseases; Graft vs Host Disease; Graft-vs-Host Diseases; GVHD; GVHDS; Homologous Wasting Disease
Parent terms: is a immune system disease
